# NUFIP1 human tf ARCHS4 coexpression

Organism: Homo sapiens
Source: Enrichr library ARCHS4 TFs Coexp
Set type: genes whose expression correlates most with the named gene across public RNA-seq samples
Resource: http://amp.pharm.mssm.edu/archs4

Genes (299):
ABCF2, AC008694.2, AC068533.7, AIMP2, APEX1, ARGFX, ATG5, ATP1B3P1, AUNIP, BCCIP, BECN2, BEND3P1, BIK, BRDT, BRIX1, BTN1A1, BUB3, C1DP2, C1QBP, CCNB1, CCNE1, CCT2, CDC123, CDC25A, CDC6,
CDCA2, CDK7, CEBPZ, CENPN, CENPU, CENPVL1, CHEK1, CKS1B, COX16, CRIPTO, CTB-25J19.1, CTD-2021A8.2, CTD-2200P10.1, DCAF13, DEK, DHX8, DMRTB1, DNAJC15, DPPA2, DPPA3, DPPA3P2, DPPA5, DPRX, DUXA, DUXB,
EBNA1BP2, EEF1E1, EIF1AX, EIF3J, ELOA3BP, EMC8, EMG1, ENY2, ERVMER34-1, ESF1, EXOSC3, FAM151A, FAM201B, FAM8A1, FBXO5, FOXR1, FTSJ1, FUNDC1, G3BP1, GAR1, GCSH, GGCT, GINS2, GINS3, GIP,
GLRX3, GMNN, GPATCH4, GTF2A2, GTF2F2, GTF3C6, GTPBP4, H2AZ1, HARS2, HAT1, HAUS1, HELLS, HMGB1, HMMR, HNRNPCL1, HNRNPCL2, HNRNPCL3, HNRNPCL4, HNRNPF, HPF1, HSPE1, ILF2, IWS1, JARID2, KHDC1L,
KHDC1P1, KHDC3L, KIF20B, KLF17, KNOP1, KRT9, L1TD1, LARP7, LDHB, LEUTX, LSM3, LSM5, LSM6, LTV1, LYAR, MAD2L1, MAGOH, MBD3L2, MCM10, MIS18A, MPHOSPH10, MRPL13, MRPL15, MRPL18, MRPS18C,
MSH2, MTIF2, MTND3P22, NAA11, NAA50, NFATC2, NFYA, NFYB, NHP2, NIFK, NIP7, NME1, NOL10, NOL7, NOLC1, NOP58, NPM1, NPM1P45, NSA2, NUDT8, OIP5, OOSP2, PA2G4, PAICS, PAK1IP1,
PARPBP, PCNA, PDCL3, PFDN4, PHAX, PIGA, PIGW, PLEKHA3P1, POLR3G, POMP, PPA1, PRAMEF11, PRAMEF12, PRAMEF14, PRAMEF15, PRAMEF17, PRAMEF18, PRAMEF19, PRAMEF20, PRAMEF22, PRAMEF25, PRAMEF26, PRAMEF27, PRAMEF4, PRAMEF5,
PRAMEF6, PRAMEF9, PRDX1, PRDX3, PRPF40A, PSMA2, PSMA3, PSMA4, PSMB2, PSMB5, PSMC2, PSMD14, PSMG1, PUM3, RAD51AP1, RAD51B, RAN, RBPMS2, RFC3, RP11-1166P10.6, RP11-141O19.1, RP11-19N8.2, RP11-236F9.2, RP11-240B13.2, RP11-257K9.8,
RP11-341D18.2, RP11-381E24.4, RP11-402P6.15, RP11-432M8.17, RP11-454P7.3, RP11-486M3.3, RP11-554D14.4, RP11-561N12.2, RP11-586K12.13, RP11-778J16.2, RP11-88I21.1, RP4-800M22.1, RPF1, RPF2, RPGR, RPL12P32, RPL22L1, RPL39L, RPP30, RPP40, RTRAF, SALL4, SDAD1, SDHAF3, SEM1,
SET, SF3A3, SF3B6, SGO1, SINHCAF, SKA3, SLC16A1, SLC6A5, SLIRP, SMN2, SNAI1P1, SNAPC2, SNRNP25, SNRPA1, SNRPB2, SNRPC, SNRPD1, SNRPD3, SNRPE, SNRPF, SNRPG, SOX15, SPMIP9, SRSF3, SRSF7,
SRSF9P1, SSB, SSBP1, SUMO1, SUMO2, TAF4B, TAF9, TAS1R1, TCOF1, TERF1, TEX19, TGS1, TIMCC, TIMM8A, TIPIN, TKFC, TMEM97, TOMM22, TOMM5, TPRX1, TPRX2, TRIM53AP, TRIM60, TRIM75, TRMT10C,
UBE2C, UBE2G1, UBE2T, UCHL3, UNG, USH1G, USP1, USP44, UTP15, VRTN, WASHC5, WDR43, WDR45BP1, YBX1P4, ZFP42, ZIM3, ZKSCAN7, ZNF280A, ZNF670, ZNF679, ZNF723, ZNF735, ZSCAN4, ZSCAN5B
